Factor: ZNF362 (zinc finger protein 362)
Species: Homo sapiens
Database: ChIP-Atlas target genes
Method: ChIP-seq peaks within 1 kb of the transcription start site, averaged over public experiments; at most 1,000 genes are listed

Genes ranked by mean peak score (1000):
PAK1IP1, C6orf52, CANT1, RMND1, DCPH1, UBE2F, KLHDC10, MARS1, ARHGAP9, TOMM20, AP2M1, BLOC1S5, TMEM248, RWDD2B, SAP30, POLR3A, EHBP1, RAD52, ABI1, TYK2, PSMB4, XPNPEP3, ST13, BRIP1, ZNF106,
RACGAP1, H4C3, HIF1AN, CDK12, TFG, CASP8AP2, ZNF227, PUM3, GDI2, RCAN1, ING3, HNRNPD, ZCCHC3, TOMM40L, TXN2, GMFB, PCBP1, TMED7-TICAM2, TMED7, BTRC, ZDHHC5, LYRM1, DCUN1D3, WDR43, SEPSECS,
MIS18A, WDPCP, MDH1, NPAS4, SUPT16H, GDF5, CLTC, ANKRD54, SCN1A, BLOC1S6, DCAF1, ZNF638, OTUD5, MORF4L2, TRAPPC6B, UBXN6, SPA17, SIAE, OR1F1, KPNA2, CCN2, CAND1, FNDC3A, SGF29, AHSG,
TRAM1, LCORL, TPRA1, ASXL1, GAPDH, ALG10, TTLL5, ERG28, DHPS, ADAR, EFHD1, TIPE2, MTPAP, ZNF830, CCT6B, PANK1, ZUP1, NGDN, SPRED2, TK1, ZNF799, QTRT2, CCDC191, HMGN4, FBXO11,
SLC7A11, MMS22L, UQCC6, ZBTB22, PEX2, SCNM1, LYSMD1, CLN3, SERPINA11, ALG10B, TIMM13, HMBS, CCT5, ATPSCKMT, MIDEAS, TXNDC12, BTF3L4, PXDC1, TYSND1, PIK3C3, GLO1, SENP7, XKR7, C20orf96, SCN3A,
IQSEC3, NICN1, RFWD3, UQCR11, CCDC12, CSNK1G3, PPP1R8, EIF4E, PTPN2, YOD1, PFKFB2, ASMTL, TMCO6, HNMT, TRIM11, APOLD1, P3H4, FKBP10, LYRM4, FARS2, PROCA1, TANGO6, SF1, COQ7, TRIOBP,
SPRY4, FKBPL, GTF2I, SHANK2, COMMD1, CCT4, NXT1, CREBL2, TMBIM1, NR0B2, PPP5C, PDIA6, CHD2, SRFBP1, NME1-NME2, NME1, SPAG4, LCMT2, MAPDA, ZNF608, NLK, SSR3, SYDE1, NF2, CEP128,
IFNGR1, TRIM23, TRAPPC13, SHLD3, MAT2B, KANK4, PLIN3, TANK, ATP11A, SAPCD2, TRIB3, GNAT2, AMPD2, FAM167A, DNAJC4, ZNF367, ZNF25, TFAP4, SACS, SEH1L, UBTF, ASXL2, CIC, NOL8, CENPP,
NCOA7, PNN, FOXA2, MVB12A, PAGR1, PTPRG, HOXC5, UBR1, FXR2, SLC17A5, ZFP91, LPXN, POLR3E, TTC21B, MATR3, DALRD3, ZBED8, GANAB, RPL34, NAA35, NARS1, ZBTB40, PPP2R5C, UQCC4, HOOK2,
SAR1A, EPC1, YJU2, SKA2, PRR11, ELAC2, C10orf143, SNRNP35, POLDIP3, USP45, RAB5C, SEPTIN9, COX7C, CLASP1, TROAP, ZNF613, PCYOX1, TNPO2, COQ3, MRPL17, WDR87, SIPA1L3, RPS11, XYLB, INTS13,
FGFR1OP2, MCL1, CCL20, FAM161A, AKAP11, FN1, ANKRD39, SS18L2, ANKRD1, PRDX3, SMC4, IFT80, ACTB, ACSL5, DCPS, ING1, PRR15, H4C12, SCML1, ANKRD31, AGPAT1, PARP2, RGPD8, RGPD5, PRRC2A,
MAST4, KRTAP2-3, PLEKHA5, FEZF1, H4C15, H4C14, NOP58, IRF5, KATNAL1, CCNB3, ATG4C, VPS33B, SEM1, SMARCC2, DHX16, KLHL12, ZNF444, WBP4, ESAM, ELF1, SMG8, ANKFY1, RPS15A, BUB1B-PAK6, STAT6,
USP1, PRR12, NDST2, DMWD, LPIN2, ZNF57, SNRPE, CDK2AP1, MTMR9, FAM184A, CHSY1, ITIH3, INTS4, KDM3A, ACOT1, NUDT13, SEC14L4, MTRFR, C5orf22, ZNF71, GSTA4, SLC30A1, GALM, E2F2, IFIT3,
MOV10L1, SLC36A1, CTNND1, ERAP1, BICRAL, HMGN3, FAXDC2, EMC4, ZNF839, RPL23, EXOSC8, ALG5, HNRNPUL1, NOL10, FCSK, SLC33A1, NT5C3A, MLXIP, VPS13C, MICOS10-NBL1, MICOS10, STX16, ILF3, NKRF, UBE2L3,
DCDC2, RNF144A, PSMC3IP, TTC9C, HNRNPUL2, CYP7A1, NDE1, ARL15, TMEM9, CCDC57, BCAR3, TMEM183A, DDX52, CCNT1, RTTN, PRMT3, SNRPC, RPL27, UGT2B4, FBXO33, YLPM1, LMO7, CBR4, EIF2S3, GADD45B,
ERCC1, MYNN, MED6, CDKN2C, VCF2, DNAJC14, JMJD1C, ZC3H12D, PRRC2B, ABTB3, PDGFRL, SRP72, GM2A, PIK3CA, WDR70, MTREX, DHX29, TMEM80, HNRNPL, DEAF1, P2RY8, APOBEC3D, INSM2, ZNF398, RFFL,
CNIH4, TMEM101, SEC61A2, MTAP, TATDN3, NSL1, KAT7, VPS53, SH3GL1, BARHL1, SP140L, RGS3, IGF2BP3, CASC3, NABP1, HTR5A, CREM, ZNF334, PATL1, CLASRP, GAB2, OSGEPL1, HMMR, EIF4H, NSUN4,
TMT1A, DYRK1A, DPYSL3, SNRNP200, PLBD2, PAIP2B, ASF1A, C2CD2, SHOC2, RNF44, INO80D, BBIP1, NAB1, MCUB, KMT5A, MED27, GPR85, CALD1, ZFPL1, VIL1, OR2F1, CDCA5, SHH, RPL23A, TRIM33,
EMC9, PATZ1, H4C8, CDC34, MED18, TTI2, AZGP1, USP18, SFMBT2, DCTN6, PDCD6, HYKK, BCL11A, ZSCAN12, SRSF2, MFSD11, PRICKLE1, ATF1, FOXP1, NOL11, USP30, SELENOP, DBP, ZZZ3, ABCB6,
DCAF10, AFF4, GNAO1, EYA3, ILF2, TMEM74B, PKN2, EXOC3L4, ZNG1E, TMEM60, PHTF2, DAZAP2, NMB, SPTBN4, RGN, ABCB10, MARCHF7, RBM28, MED7, CETN3, AFM, KATNA1, PHTF1, NDUFAF1, HROB,
ANP32E, COX20, DCP1B, CATSPERZ, RERE, SOAT2, HELZ, ACVR2A, SULT1A1, NHP2, ARIH2, ZNF165, TBCC, NFKBID, PIK3R4, NASP, FAM156B, FAM156A, DECR2, MOGS, NAA25, ZFP36L2, NUDCD3, ING4, ID1,
MORF4L1, LAP3, RPL26L1, GOSR1, ACTR1B, SLC7A9, MYL6, H2BC26, H2AC25, WDR11, RPL38, ZC3H4, RPLP0, TCF12, SEMA6A, MCM3, ENOX2, OSBPL11, SPEF2, TLE3, CPLX2, DMXL1, DHX37, ZNF572, FRA10AC1,
WDR77, ATP5PB, CELSR3, HIRIP3, NECTIN3, MRPL36, CNKSR3, MED23, TBC1D4, ATF7IP, CDK5RAP2, VPS33A, ANKRD28, SLC12A2, NDUFA10, SUMF2, KLF7, TRIM52, EXOSC3, PFAS, EBPL, HPR, RNGTT, PCNX2, MTA3,
KCNG3, AGPAT4, DZIP3, CIP2A, ABLIM1, SSX2IP, GFM1, TAF8, RNF207, FZD9, CDK17, ZNF658, SF3B3, COG4, THAP8, BLOC1S4, FASTKD1, JAK1, POLR2G, REP15, SSBP1, METTL13, MYSM1, PIK3R3, TIMM9,
KIAA0586, HSD17B2, ELOVL5, RORA, MARCHF2, GTF2H2C_2, GTF2H2C, IGF2BP1, PC, MTF2, ZNF114, WDR74, SPRY1, LGALSL, FBXL18, GSTCD, CAMKK2, RPN2, LGALS8, ECH1, BMS1, ZNF510, SARAF, GGA1, LTBP3,
ABCC6, ZFP62, SAMD1, FAM227B, DTWD1, MTRNR2L2, AKIRIN2, PLPP3, ELOA, ABCC10, LMNB2, UBE2T, TBC1D5, INIP, CCDC124, GRPEL2, SMARCD2, MSANTD4, SLC17A2, CLASP2, DLC1, GPKOW, HDAC8, ZC3H6, CDC42BPA,
TCTN3, POLI, CHGB, MAPK8IP3, NUP188, NUF2, DOLK, ACTR2, SLC39A1, CREB3L4, STAT2, LCA5, TINF2, KMO, SLC25A30, RPS7, RHPN1, RAB37, COMMD4, FGL1, XRCC5, RNF26, ACSS2, SAR1B, GTF2H5,
CDC73, ATG101, NLGN1, PRR13, EIF1AD, BANF1, HMGCL, MKI67, INO80C, ZNF443, NDUFB2, PLEKHG2, H4C11, RGPD6, SH2D3A, LRRC59, HSPH1, CPVL, FGF12, SLC25A10, RNASE4, PCBD2, ATIC, ANG, EPO,
TRIP4, MROH8, SYN3, ASAH2B, RHOU, CCNB2, SLC35A2, PRR14, MAGI3, CLPP, CNOT2, POLR2J3, NPAS2, MAP2K6, SCN1B, SGSM3, GGCX, TMEM9B, PSMB2, NEURL2, CTSA, TOMM6, RPN1, EXTL2, RBSN,
IDH3A, PRPF40B, MAGI1, SNAP47, JMJD4, RPL18A, CREB5, MIGA1, HEXA, CYTH2, MYO18A, NFIA, BRPF3, PSMB6, GH2, MRPL4, LARS1, SYNRG, CDKN1B, ZNF789, POLR3B, LIMS1, DHRS3, MSH5, METTL9,
TMEM177, MEX3C, BBS9, STAG2, TNFRSF10D, COA1, ZNF585A, ZBTB35, TJAP1, BCL2L14, SRSF1, GTF2H2, SIRT4, WEE1, CCNT2, FAM107B, CYP3A43, ELP6, PRMT9, FGFR2, SLC35E2B, SLC36A4, SLC25A6, CENPW, CRPPA,
QKI, STIL, NHLRC1, HELB, RBMS3, RNF149, LRRC37A3, HEMK2, LENG9, PWP2, LOC102724159, CA5A, ZNF536, ATP10D, ALDH18A1, TMEM160, SPOP, INKA2, DDX20, DCP1A, POMT2, GSTZ1, TUBB, ZHX1, PCSK9,
SUZ12, KIF18B, CACNB2, PHF8, MED31, EHHADH, C17orf100, TRMT112, PRDX5, MTERF1, DDB2, LONP2, SUGP1, MAU2, CDK6, STRN3, AP4S1, MICB, SOCS5, CDK13, VPS4A, KDM1A, SULT2B1, FBN1, PRPF3,
MOGAT3, ETV6, EAPP, CCDC9, NRL, DCAF11, ATP6V1E1, ZMYM6, DYNLL1, PPEF1, NEU1, MEIS1, NHLRC2, DCLRE1A, ZNF425, ARHGAP17, SEMA3A, MTIF2, VDR, TRAF4, LAPTM4B, PAFAH2, ERCC4, CARD8, CREBBP,
STIM2, TIGD1, PCDHGA1, EIF4E2, EIF2D, AGFG2, PRCC, BCAS2, TTC39C, SLC2A9, RBM15, HOXC9, ZNF408, ARHGAP1, UTP11, SNAI2, RAD54L2, UQCRB, ITGA6, URGCP, UBE2D4, ARGLU1, TMEM260, GPR155, CELF4,
PAIP2, GNE, THG1L, SENP8, PLAAT2, MYO9A, SIRT1, POLR3G, NSUN3, MBLAC2, DHFR2, ZNF397, KIF6, GTF3C3, HPCAL1, C1orf174, MBNL1, MAPK9, ESCO1, RANBP3, PIN4, MBOAT4, CDK5RAP1, ZNF529, ZNF3,
ZNF417, ALPK1, PARK7, MISO1, TCP1, STX18, MRPL18, LETM2, H2BC10, TOR1B, B3GALNT2, H4C4, ZNF570, ZNF569, SLC4A7, NPDC1, LSM5, MRPL45, SYCP2L, DNASE1, YIF1B, PUS10, PEX13, GNAL, EFR3B,
ECT2, L1CAM, CD2BP2, ZNF718, WDR33, DAGLB, SUPT7L, SLC4A1AP, CCDC138, S100A8, HNRNPC, CRLS1, MRPL21, IGHMBP2, ETV5, CYTH1, ARPC3, SH3BGRL, RWDD1, PIGN, HMGN5, CYP11A1, VTA1, NMBR, AIG1,
MAP2K1, PPP2R1A, ALDH16A1, MAP3K13, PRRC2C, TNRC6A, RMDN2, NDUFS7, ABCC11, SETBP1, DRC7, RFC3, PLEKHM3, WDR36, MMACHC, CCDC163, PIK3C2B, ALDH7A1, DDX1, ZNF461, ANO10, JARID2, PRIM1, PIGBOS1, PIGB,
MSX2, MED21, ITFG2, CASP2, PTPN1, GTF2H4, PPIP5K2, LOC100287896, LIPT2, GIN1, CDC16, SRI, PLAUR, MAP3K7, CDK19, CDIPT, PRR7, SH2D4A, RPL13, MALSU1, ARL4D, PISD, PEAR1, DAPK3, NOMO2
